Abnormalities of placenta or umbilical cord
Homo sapiens, Human Phenotype Ontology gene annotations

An abnormality of the placenta (the organ that connects the developing fetus to the uterine wall) or of the umbilical cord (the cord that connects the fetus to the placenta).

Identifier: HP:0001194
Parent terms: is a Abnormality of prenatal development or birth
Child terms with annotated genes: Abnormality of the umbilical cord (72); Abnormal placental membrane morphology (25); Hydatidiform mole (4); Abnormal placenta morphology (43)

Genes with this phenotype in their diseases (1):
- SKIC3 (SKI3 subunit of superkiller complex): trichohepatoenteric syndrome 1 (OMIM:222470)

Further genes annotated to more specific terms (135):
HNRNPK, KHDC3L, PLAG1, CDKN2A, VPS35L, TAPT1, HMGA2, LMNA, MAX, SPTBN1, CHEK2, TRPV3, PACS1, PHGDH, CFH, HOXD13, PIGL, PLAGL1, CACNA1C, GeneID:105259599, TP53, HSPG2, TOP6BL, KCNQ1, GLE1,
FERMT1, ALOX12B, TLK2, ZMPSTE24, NLRP7, POR, PAK2, TBC1D24, FCGR3B, IL6ST, CAPRIN1, G6PC3, CLPB, C1QC, SULT2B1, GJA1, MKS1, MDM2, LIPN, HPS6, F7, PGAP2, CORIN, FLT1, GLB1,
SDR9C7, FANCF, SMARCD2, DDX6, RTL1, ABCA12, CFI, MYD88, PIGV, F13A1, MYH7, SPINK5, FGFR3, CYP4F22, MEG3, ITGB2, FAT4, POMP, SLC30A9, MTHFS, PIGO, MUSK, WNT3, ZNF699, PIGW,
KANK2, ATP6V1B2, TP63, CDKN1C, PPP2R5C, SERPINE1, OTULIN, WASHC5, MCTP2, KIT, RBCK1, DPYSL5, NIPAL4, IGF1, RNF31, SPECC1L, KRT1, HYMAI, GJB2, HELLPAR, SCARF2, MEI1, LBR, MED16, THSD1,
PIGY, UGGT1, ARPC5, GATA6, STOX1, STK11, DPF2, GNB2, FOXF1, BCL10, NOTCH3, NRAS, NEXN, FANCB, ADGRG6, STAG1, TWIST2, CCDC22, SMARCAD1, DLK1, ALOXE3, WT1, KCNQ1OT1, CD46, QRICH1,
LORICRIN, COL3A1, ARID2, IGF2, F13B, TGM1, RAC2, PGAP3, ASPRV1, TRAF7
